hsa-miR-4667-3p
Homo sapiens, Harmonizome dataset TargetScan Predicted Conserved microRNA Targets

Link: http://www.targetscan.org/cgi-bin/targetscan/vert_70/targetscan.cgi?mirg=hsa-miR-4667-3p
Set type: microRNA
Association: target gene-microRNA associations predicted using conserved miRNA seed sequences
Measurement: association by computational motif search

Genes (345):
ENAH, RAD51B, VASP, FAM110A, C3orf38, HMGN1, ZBTB22, CFAP68, ADD2, ADAMTS6, TCF12, NEUROG2, SVOP, EBF3, PLLP, NRG3, ENGASE, USP5, FAM110B, BRD2, EIF4E3, PDCD4, NYAP1, LZTS3, DESI1,
SUPT6H, ZBTB35, SUCO, PAFAH1B2, BLOC1S1, SMIM12, SCN5A, TGFBI, NCDN, POLR2D, TAOK2, DESI2, DLL4, NAV1, FOXO4, ADISSP, ABI3, KRT80, CSTF2T, PBX1, SCFD2, PPT1, AGO1, CCNG2, CFAP263,
FADS1, MRPL49, ITGA10, TSPO2, PHF14, RND2, ERN1, SLC2A3, TCF19, C2CD2L, BAG4, GSG1L, PDRG1, B3GAT3, TENT4A, BCL2L2-PABPN1, HMGXB3, KY, HMGN2, PABPN1, NDST1, STX3, MFN2, FAM20B, NFKBIE,
DNAJC14, SYNGAP1, DDAH2, HIC2, CDKN1A, ZNRF1, PTPN14, PDYN, LRATD2, PEX11B, OXSR1, ELN, ZNF212, RTN4RL1, PDGFD, CCDC184, DPYSL3, MAP3K12, RAB5B, GLIS2, TSC22D4, AKAP7, SRF, TFCP2L1, TENT5B,
ADAMTS4, E2F4, RORA, KDM7A, GAB3, CDIPT, KCNA6, NR5A1, SLC16A2, FRS3, PARD3B, TCF20, ACAN, ZSCAN29, ETS2, MKLN1, IGF1, DIPK2B, B3GNT3, STK40, SPATA13, XPR1, SNX18, SRP19, VCPIP1,
PRR14L, SLC17A4, ATXN7L3, FLJ45513, ANK3, KIF24, PKNOX2, SDHC, ATP8B2, C11ORF48, FGF2, TNFRSF12A, SLC9A5, ADGRA2, UBE2B, UCK2, AFAP1L1, KIF5A, DLG4, FRMD5, POLDIP3, UBALD2, NRF1, PRPH2, ENOX2,
ZBTB4, LASP1, DYNLL2, LIFR, FXR1, CDH2, PIP5K1A, ARIH2, RAD23B, FZD5, CAMK2A, HP1BP3, AAMP, EMP1, AKIRIN2, ZHX3, GNG2, CNPY2, ELOA, YLPM1, PPP1R12C, FOXJ3, SPTSSA, BICRA, TSC1,
LMX1A, C1QTNF7, MAPT, RAB1B, HAS3, RETREG3, BAHD1, FAT2, MAPKBP1, LRP6, SNRK, ERF, ARFIP2, BGN, DYRK1B, HIF1AN, TRIM29, PAQR7, SOX11, INHBE, PEG10, ELK1, PLEKHA2, SCUBE1, RIMS4,
TK2, LENG8, PYM1, AMER3, RAB6B, TMEM63C, EIF4A1, SORT1, CAVIN1, CELF6, E2F1, CTNND1, CHRNE, GAB2, NFASC, SZRD1, FAM219A, FHDC1, TRPV3, KLHL6, KCNA7, ZDHHC5, LSM12, BIN2, TNPO1,
UBTF, WDTC1, TP53INP2, GSE1, TNPO2, FAM43A, ESRRA, HCN4, TNRC6B, CDK5R2, PDZD4, FBXL16, AGRN, RAP1GAP2, MAFG, PPFIA3, SERPINH1, BSN, PBX2, FBXO24, GOLGA7B, RGS14, DLG2, BRSK1, LSM14B,
TSHZ2, TTC9, TTC17, EPHA10, AQP1, PAX2, AMOT, CD72, ALX4, NALF2, APLN, PHF21A, FOXH1, CELF3, CYTH4, ACACA, LIMD2, NEUROD2, DGKG, IRGQ, IKZF4, PTPRD, ASH1L, SP7, MICAL3,
UPF1, RAC3, KPNA6, CACNA2D2, CNIH2, SLC35D1, ANKRD52, KCNIP3, ZC3H7B, LRCH4, IRF1, LGI2, NUAK1, CNNM1, SLC23A2, RXRA, SCARF2, PITPNM2, TRAF4, RBM8A, BBC3, SPOCK2, FZD2, HEPHL1, MAP3K13,
KMT2D, HEYL, NAA50, EML6, HR, CACNG7, PHYHIP, MEX3A, PI4K2A, CUX1, SESTD1, CCDC9B, BMF, MOB3B, ELFN2, DUSP4, RNF40, KRI1, AFF2, BACE1, CACNG2, CREB3L2, USP13, SHISA6, SOX12,
CBX7, SNX33, CYTH3, FAM131B, KIF21B, AAK1, IFFO2, CALM3, NPTX1, HIPK2, TCF4, MXD1, ZBTB40, KIAA1549, TNNI1, XYLT1, MLEC, NKD1, NACC2, ILDR2
